Disease: Wiskott-Aldrich syndrome
Species: Homo sapiens
Database: GenCC gene-disease validity submissions
Identifier: MONDO:0010518

Genes (1):
- WAS (WASP actin nucleation promoting factor): definitive (x-linked, Ambry Genetics); definitive (x-linked, ClinGen) PMID:8069912 PMID:9697838; strong (x-linked, Labcorp Genetics (formerly Invitae)) PMID:105059 PMID:15284122; supportive (autosomal dominant, Orphanet); 2 more
